# SPDEF (SAM pointed domain containing ETS transcription factor)

Organism: Homo sapiens
Source: DoRothEA, low-confidence levels D and E
Confidence scale: A (highest, curated) to E (lowest, predicted from motifs or co-expression)

Confidence D, negative mode of regulation (2):
- MMP9 (matrix metallopeptidase 9)
- PLAUR (plasminogen activator, urokinase receptor)

Confidence D, positive mode of regulation (9):
- AGR2 (anterior gradient 2, protein disulphide isomerase family member)
- CDH1 (cadherin 1)
- CDKN2A (cyclin dependent kinase inhibitor 2A)
- KLK3 (kallikrein related peptidase 3)
- MUC2 (mucin 2, oligomeric mucus/gel-forming)
- RETLNB
- SERPINB5 (serpin family B member 5)
- SPINK4 (serine peptidase inhibitor Kazal type 4)
- SQSTM1 (sequestosome 1)
